Gene set: Diabetic Nephropathy
Species: Homo sapiens
Database: Enrichr library MAGMA Drugs and Diseases
Set type: genes mapped to variants associated with a trait
Resource: https://github.com/nybell/drugsets/tree/main/DATA/GENESETS

Genes (16):
- ACE (angiotensin I converting enzyme)
- ACE2 (angiotensin converting enzyme 2)
- AGTR1 (angiotensin II receptor type 1)
- CYP19A1 (cytochrome P450 family 19 subfamily A member 1)
- DPP4 (dipeptidyl peptidase 4)
- EHMT2 (euchromatic histone lysine methyltransferase 2)
- GNRH1 (gonadotropin releasing hormone 1)
- LTA4H (leukotriene A4 hydrolase)
- MMP12 (matrix metallopeptidase 12)
- MMP2 (matrix metallopeptidase 2)
- MMP9 (matrix metallopeptidase 9)
- MYO9B (myosin IXB)
- NOS2 (nitric oxide synthase 2)
- PIK3CG (phosphatidylinositol-4,5-bisphosphate 3-kinase catalytic subunit gamma)
- SERPINE1 (serpin family E member 1)
- SST (somatostatin)
